Organism: Homo sapiens
Source: Probes & Drugs

Targets (4):
- BLK (BLK proto-oncogene, Src family tyrosine kinase): covalent; biochemical pActivity 5.69
- BMX (BMX non-receptor tyrosine kinase): covalent; biochemical pActivity 7.55
- BTK (Bruton tyrosine kinase): covalent; biochemical pActivity 7.43
- JAK3 (Janus kinase 3): covalent; biochemical pActivity 6.19

Compound: PD135168
